Organism: Caenorhabditis elegans
Source: WormEnrichr library Phenotypes WormBase 2018
Set type: genes associated with a phenotype

Genes (22):
age-1, akt-1, C08A9.3, cha-1, daf-16, daf-18, daf-2, glrx-21, lev-1, pdk-1, pink-1, R13H8.3, R13H8.5, snb-1, sod-2, sod-3, thoc-5, unc-17, unc-29, unc-38, unc-49, unc-63

Gene list: selenium response variant WBPhenotype:0002256
